Organism: Escherichia coli K-12
Source: Gene Ontology annotations
Aspect: biological process
Evidence codes: IBA biological aspect of ancestor; IEA electronic annotation; IMP mutant phenotype

Genes annotated directly (1):
- atpA (ATP synthase F1 complex subunit alpha): acts upstream of or within, IMP PMID:4256722 | involved in, IEA; IBA

Genes annotated directly: involved in, IEA (4):
- fliI (flagellar export ATPase FliI)
- atpF (ATP synthase Fo complex subunit b)
- atpB (ATP synthase Fo complex subunit a)
- atpD (ATP synthase F1 complex subunit beta)

Genes annotated directly: involved in, IEA; IBA (4):
- atpC (ATP synthase F1 complex subunit epsilon)
- atpE (ATP synthase Fo complex subunit c)
- atpG (ATP synthase F1 complex subunit gamma)
- atpH (ATP synthase F1 complex subunit delta)

GO term: proton motive force-driven ATP synthesis
The chemical reactions and pathways resulting in the formation of ATP driven by transport of protons across a membrane to generate an electrochemical gradient (proton-motive force).
Identifier: GO:0015986
Parent terms: is a ATP biosynthetic process
Child terms with annotated genes: proton motive force-driven plasma membrane ATP synthesis (8)
